# upper jaw incisor mesenchyme

Organism: Mus musculus
Source: Alliance of Genome Resources curated wild-type expression
Aspect: anatomical structure

Genes expressed here (18):
- Grem1 (gremlin 1, DAN family BMP antagonist): (TS22, RNA in situ) PMID:22302143; (TS21, RNA in situ) PMID:22302143
- Yeats4 (YEATS domain containing 4): (TS22, RNA in situ) PMID:33460639
- Bmpr1a (bone morphogenetic protein receptor, type 1A): (TS21, RNA in situ) PMID:21034733; (TS22, RNA in situ) PMID:21034733
- Fbln1 (fibulin 1): (TS21, RNA in situ) PMID:8850569
- Smad9 (SMAD family member 9): (TS23, immunohistochemistry) PMID:18329379
- Tfap2b (transcription factor AP-2 beta): (TS25, RNA in situ) PMID:33460639
- Chrd (chordin): (TS21, RNA in situ) PMID:22302143; (TS22, RNA in situ) PMID:22302143
- Bmp6 (bone morphogenetic protein 6): (TS23, immunohistochemistry) PMID:18329379
- Sost (sclerostin): (TS23, RNA in situ) PMID:38274045
- Bmpr1b (bone morphogenetic protein receptor, type 1B): (TS22, RNA in situ) PMID:21034733
- Aldh1a2 (aldehyde dehydrogenase family 1, subfamily A2): (TS28, RNA in situ) PMID:11744377
- Gli2 (GLI-Kruppel family member GLI2): (TS21, RNA in situ) PMID:9655803
- Smad5 (SMAD family member 5): (TS23, immunohistochemistry) PMID:18329379
- Kctd1 (potassium channel tetramerisation domain containing 1): (TS22, RNA in situ) PMID:33460639
- Smad1 (SMAD family member 1): (TS23, immunohistochemistry) PMID:18329379
- Tfap2a (transcription factor AP-2, alpha): (TS22, RNA in situ) PMID:33460639; (TS21, RNA in situ) PMID:33460639; 1 more
- Bmp4 (bone morphogenetic protein 4): (TS23, immunohistochemistry) PMID:18329379; (TS22, immunohistochemistry) PMID:18329379
- Msx1 (msh homeobox 1): (TS23, RNA in situ) PMID:12397375

Further genes annotated to more specific terms (16):
Aldh1a1, Aldh1a3, Appl2, Dlx2, Fgf10, Hey1, Hey2, Kit, Msx2, Pcdhga12, Prrx2, Reln, Smoc2, Tgfb1, Timp1, Xbp1

Identifier: EMAPA:17941
Parent terms: is a upper jaw tooth mesenchyme; is a incisor mesenchyme; part of upper jaw incisor
Child terms with annotated genes: upper jaw incisor dental papilla (18)
